# protein phosphorylation

Organism: Escherichia coli K-12
Source: Gene Ontology annotations
Aspect: biological process
Evidence codes: IDA direct assay; IMP mutant phenotype

The process of introducing a phosphate group on to a protein.

Genes annotated directly (4):
- era (30S ribosomal subunit maturation GTPase Era): involved in, IDA PMID:8919456
- npr (phosphorelay protein NPr): acts upstream of or within, IDA PMID:10473571; IDA PMID:7876255
- ptsP (phosphoenolpyruvate-protein phosphotransferase PtsP): acts upstream of or within, IDA PMID:23517463
- yeaG (protein kinase YeaG): acts upstream of or within, IMP PMID:33889145

Further genes annotated to more specific terms (39):
- wzc (protein-tyrosine kinase Wzc)
- dcuS (sensor histidine kinase DcuS)
- ptsH (phosphocarrier protein HPr)
- rcsC (histidine kinase RcsC)
- arcB (sensor histidine kinase ArcB)
- glrK (histidine kinase GlrK)
- zraS (sensor histidine kinase ZraS)
- kdpD (sensor histidine kinase KdpD)
- hprS (sensor histidine kinase HprS)
- narX (sensor histidine kinase NarX)
- glgP (glycogen phosphorylase)
- gatY (tagatose-1,6-bisphosphate aldolase 2)
- ahpC (alkyl hydroperoxide reductase, AhpC component)
- hflX (ribosome rescue factor HflX)
- phoR (sensor histidine kinase PhoR)
- btsS (high-affinity pyruvate receptor)
- creC (sensory histidine kinase CreC)
- envZ (sensor histidine kinase EnvZ)
- rstB (sensor histidine kinase RstB)
- tsaE (N(6)-L-threonylcarbamoyladenine synthase, TsaE subunit)
- hipA (serine/threonine-protein kinase toxin HipA)
- baeS (sensor histidine kinase BaeS)
- ppk (polyphosphate kinase)
- cpxA (sensor histidine kinase CpxA)
- atoS (sensor histidine kinase AtoS)
- torS (sensor histidine kinase TorS)
- phoQ (sensor histidine kinase PhoQ)
- sucD (succinyl-CoA synthetase subunit alpha)
- aceK (isocitrate dehydrogenase kinase/phosphatase)
- htpG (chaperone protein HtpG)
- CheA(L)
- etk (protein-tyrosine kinase Etk)
- glmM (phosphoglucosamine mutase)
- cusS (sensor histidine kinase CusS)
- dpiB (sensor histidine kinase DpiB)
- basS (sensor histidine kinase BasS)
- uhpB (sensor histidine kinase UhpB)
- evgS (sensor histidine kinase EvgS)
- rcsD (RcsD phosphotransferase)

Identifier: GO:0006468
Synonyms: protein amino acid phosphorylation
Parent terms: is a phosphorylation; is a protein modification process
Child terms with annotated genes: peptidyl-serine phosphorylation (3); peptidyl-histidine phosphorylation (22); peptidyl-tyrosine phosphorylation (2); peptidyl-aspartic acid phosphorylation (1); protein autophosphorylation (32)
